Organism: Homo sapiens
Source: miEAA, miRBase Seed family mature

microRNAs (1):
hsa-miR-4263

microRNA set: UUCUAAG
